PD243220
Homo sapiens, Probes & Drugs

Targets (7):
- ADORA1 (adenosine A1 receptor): cellular pActivity 5.21
- CASP3 (caspase 3): biochemical pActivity 6.29
- SENP6 (SUMO specific peptidase 6): biochemical pActivity 6.2
- SENP7 (SUMO specific peptidase 7): biochemical pActivity 6.27
- SENP8 (SUMO peptidase family member, NEDD8 specific): biochemical pActivity 6.22
- STAT1 (signal transducer and activator of transcription 1): cellular pActivity 6.08
- TMIGD3 (transmembrane and immunoglobulin domain containing 3): cellular pActivity 6.48
